# Cytokine-cytokine receptor interaction

Organism: Homo sapiens
Source: miEAA, miRPathDB KEGG mature

microRNAs (24):
hsa-miR-1-5p, hsa-miR-381-5p, hsa-miR-4804-5p, hsa-miR-1277-3p, hsa-miR-126-3p, hsa-miR-34c-5p, hsa-miR-98-5p, hsa-miR-133b, hsa-miR-130a-3p, hsa-miR-184, hsa-miR-21-5p, hsa-miR-203a-3p, hsa-miR-548ao-3p, hsa-miR-518a-3p, hsa-miR-181d-3p, hsa-miR-29b-3p, hsa-miR-223-3p, hsa-miR-503-3p, hsa-miR-199a-5p, hsa-miR-34a-5p, hsa-miR-7152-3p, hsa-miR-335-5p, hsa-miR-135b-5p, hsa-miR-146a-5p
